Transcription factor: MYRFL (myelin regulatory factor like)
Species: Homo sapiens
Database: ChEA3 tissue library, skin
Content: genes co-expressed with the factor in samples of this tissue

Co-expressed genes (300):
GLTP, BTBD16, CSTA, ARHGEF35, PHYHIPL, OTUD1, TMPRSS11GP, RP11-35D5.4, NAP1L2, PPP4R3A, TUFT1, LRRC1, CDX4, AADACL2, CD9, KLF5, RP11-569G9.7, GATM, CLDN8, H3-3A, PERP, BPIFC, RAB6A, XK, CCDC152,
PLEKHF2, ID4, GCH1, CH507-9B2.9, CLINT1, OR7E28P, HIPK1, SLC28A3, PDCD4, STK24, MAL2, FOXQ1, PPP1R14C, RAB14, P2RY1, NPY1R, BCL11B, TRA2A, PCMTD1, TSPAN13, KIF21A, NMU, ZNF273, PANK1, NPTN,
BTC, UNC5CL, LGALSL, NMNAT3, RNF149, GIPC2, YTHDC1, SIAH1, RAB11FIP1, AC025335.1, CPEB3, NCCRP1, MYO6, UBE2E2, FAM135A, GRHL2, NHLH2, PCDHB4, CTD-2287O16.1, NECTIN4, SLC49A4, NAB1, TUSC1, NDFIP2, ANKRD46,
HESX1, CPEB2, ZFAND6, SLC19A2, CLDN16, MRFAP1L1, CD1A, CLCN3, YTHDF2, RMND5A, RAB1A, LRIT2, PPM1B, SLC31A2, MEAF6, GPBP1L1, CDC37L1, CTNNBIP1, FBXW7, MAF, CNTD1, MPP7, RALA, USP6, C5orf46,
MKRN1, RPL36AP43, OTUD7A, LRATD1, AXIN2, AP1AR, TPRG1, TFAP2C, MAP4K5, KDM2B, ZC2HC1A, PROM2, SMIM13, SLC22A3, SPAG16, CD1E, NEBL, MMD, RTN1, KLRF2, GNAI1, CLPX, SH3BP2, GRIP1, HAL,
C1orf210, RAB10, AFTPH, PPP1R2, ITM2B, XG, POLR2M, RNF11, LSM14A, DEFB1, GABARAPL2, ZBTB18, RAB11A, TRIT1, CLEC2A, LDLRAD3, MPZL3, MAFB, LCE1E, RAB3D, MBTD1, RERGL, RIOX2, ELMOD1, ZBTB43,
CA13, DLX5, HOPX, ELOVL7, EGR3, MAT2B, CLCN4, SDR16C5, OR10A6, C11orf71, GALNT1, REEP1, TNFRSF13C, HOOK1, ANKRD62P1, SRSF2, OARD1, CLDND1, YPEL2, IL38, ANGPTL5, WIF1, CMIP, AL928654.7, SERPINB13,
SMNDC1, ENDOU, PRRC1, GLCCI1, OCLN, CTD-2290C23.1, ITM2A, KCNJ1, YTHDF1, H3-3B, LCE5A, PARD6B, PSG2, WNT16, ARGLU1, KRT77, GCA, ITPRID2, ZPR1, TMEM9B, TTC32, GJA1, FAM25G, DNAJB6, NDUFA5,
PAQR3, PLEKHA1, AUTS2, KMT2E, PREPL, ZNF711, TET3, GTF2IP1, PLA2G4D, TOB2, VPS36, P2RY14, FSCN3, GRPEL2, VBP1, CCL15-CCL14, CDC50B, PRRG4, RTN3, PLAAT1, SP6, ATF1, COIL, PPP6C, RPL23,
SLC22A5, HECA, LRRC75A, CAPZA3, IFNLR1, ETV3, MYLK4, PGRMC2, KLF11, NIPAL1, SLC15A1, SORD, KLK1, TFAP2A, KLRA1P, NACA4P, SULT1E1, PAQR7, FEM1B, RWDD4, ATP1B1, SLC39A2, SS18L1, GLB1L3, CUL4A,
CTD-2104P17.1, RAD23B, TNFRSF11A, DLG5, UBE2D1, ZNF418, RPS4XP22, RAB40B, ARL6IP6, C2orf69, KL, CLIP4, CNOT6, UBE4B, ZBTB6, RUNDC3B, MYB, ZRANB2, ANO1, AC109829.1, TANC1, RPS20, CLEC5A, AK4, ANKRD22,
RNF144B, IKZF5, PSMD5, RALYL, ETV7, IQANK1, CHODL, SPIN4, RP11-203I16.7, HEY2, PCYT1A, RETREG1, FAM25BP, SH3D19, IL33, ACADL, TMEM168, MTMR11, SLAIN2, ARAP2, HNRNPA0, PCDHB10, TMEM100, LENG9, ZNRF2
